systemic lupus erythematosus related to C1QB
Homo sapiens, GenCC gene-disease validity submissions

Identifier: MONDO:1060228

Genes (1):
- C1QB (complement C1q B chain): definitive (autosomal recessive, ClinGen) PMID:2894352 PMID:9476130
